Phenotype: Facial capillary hemangioma
Species: Homo sapiens
Database: Human Phenotype Ontology gene annotations
Description: Hemangioma, a benign tumor of the vascular endothelial cells with small endothelial spaces, occurring in the face.
Identifier: HP:0000996
Parent terms: is a Facial hemangioma; is a Capillary hemangioma
Child terms with annotated genes: Midface capillary hemangioma (2); Midfrontal capillary hemangioma (2); Midline facial capillary hemangioma (2)

Genes with this phenotype in their diseases (4):
- TRPM3 (transient receptor potential cation channel subfamily M member 3): neurodevelopmental disorder with hypotonia, dysmorphic facies, and skeletal anomalies, with or without seizures (OMIM:620224, 1/7)
- RBM8A (RNA binding motif protein 8A): thrombocytopenia-absent radius syndrome (OMIM:274000, 8/34)
- DHCR7 (7-dehydrocholesterol reductase): Smith-Lemli-Opitz syndrome (OMIM:270400); Smith-Lemli-Opitz syndrome (ORPHA:818, frequent)
- GNAQ (G protein subunit alpha q): Sturge-Weber syndrome (ORPHA:3205, very frequent)

Further genes annotated to more specific terms (6):
- CD96 (CD96 molecule)
- ESCO2 (establishment of sister chromatid cohesion N-acetyltransferase 2)
- GLI3 (GLI family zinc finger 3)
- MGAT2 (alpha-1,6-mannosyl-glycoprotein 2-beta-N-acetylglucosaminyltransferase)
- POR (cytochrome p450 oxidoreductase)
- RECQL4 (RecQ like helicase 4)
